Physcion
Homo sapiens, DSigDB

Evidence: PubChem bioassay activity

Targets (1):
- VDR (vitamin D receptor): Potency 22.3872 uM
